GO term: synaptic vesicle clustering
Species: Xenopus tropicalis
Database: Gene Ontology annotations
Description: The process that results in grouping synaptic vesicles in presynaptic structures.
Identifier: GO:0097091
Parent terms: is a synaptic vesicle localization; part of synaptic vesicle cycle
Aspect: biological process
Evidence codes: IBA biological aspect of ancestor

Genes annotated directly: involved in, IBA (4):
syndig1, syn3, syn1, syn2
